Organism: Caenorhabditis elegans
Source: Alliance of Genome Resources disease annotations
Evidence codes: IEA electronic annotation

Associated genes (1):
- abts-1 (Anion exchange protein): implicated via orthology, IEA based on SLC4A4 (Hsa)

Disease: proximal renal tubular acidosis-ocular anomaly syndrome
A renal tubular acidosis characterized by a decreased renal HCO3- threshold that has material basis in homozygous mutation in the SLC4A4 gene on chromosome 4q13.
Identifier: DOID:0061195
Synonyms: autosomal recessive proximal renal tubular acidosis with ocular abnormalities and impaired intellectual development; proximal renal tubular acidosis with ocular abnormalities and impaired intellectual development; proximal renal tubular acidosis with ocular abnormalities and mental retardation; proximal RTA, autosomal recessive; PRTAO; SLC4A4-related condition
Parent terms: is a autosomal recessive disease; is a proximal renal tubular acidosis; is a intellectual disability; is a glaucoma
